Pde7a
Mus musculus, miEAA, NPInter mature

microRNAs (23):
- mmu-miR-188-3p
- mmu-miR-1906
- mmu-miR-1951
- mmu-miR-1962
- mmu-miR-23a-3p
- mmu-miR-23b-3p
- mmu-miR-298-5p
- mmu-miR-30a-3p
- mmu-miR-30b-3p
- mmu-miR-30c-2-3p
- mmu-miR-30d-5p
- mmu-miR-30e-3p
- mmu-miR-380-3p
- mmu-miR-384-3p
- mmu-miR-466f-3p
- mmu-miR-466i-3p
- mmu-miR-485-3p
- mmu-miR-501-3p
- mmu-miR-709
- mmu-miR-743b-3p
- mmu-miR-875-3p
- mmu-miR-878-3p
- mmu-miR-881-3p
